Organism: Homo sapiens
Source: Enrichr library ENCODE Histone Modifications 2015
Set type: genes marked by a histone modification in a cell type, from ChIP-seq
Resource: http://genome.ucsc.edu/ENCODE/downloads.html

Genes (2000):
RNASE8, ZNF680, UTP6, SFR1, TUSC2, NLE1, ATP5PD, PRR15, ATRIP, ARMH1, MED11, MRPL47, OSBPL7, SNORA17A, H1-0, DNPH1, C19orf44, ARL6, G6PD, NOL12, ANAPC16, TRADD, VMAC, AP4E1, ZBTB47,
PBX2, MRPL16, SEC16B, CYBA, VPS28, P2RY8, BEND3, ATXN7L2, ZNG1A, LOC100133091, RPS2P32, DNAJC18, LAMTOR2, AKR7A2, EPO, RILPL2, EOLA2, ZNF398, AHSG, HELQ, RPLP2, GPN1, LOC100144603, LOC100131067, TCEAL1,
CDKL3, SNORD101, DGCR6L, SPATA20, STXBP2, RBM42, LMLN, OXNAD1, ABCD1, EIF3G, TAF2, PIGW, COMMD10, CHCHD10, AK1, ZNF573, KAT8, MED18, FLAD1, TOP6BL, TMEM147, DOP1B, C17orf100, YIPF1, H3C6,
HPS1, HSD17B10, D2HGDH, BRIX1, THOC5, RPP40, TMEM39B, ZNF169, DOP1A, LYRM2, LOC100130581, TADA2A, ASH2L, TXNDC17, TUBA1B, COG7, SMIM29, RNASEH2A, CIMIP5, TOMM7, RPS27A, DNAAF2, NUDT16, CENPI, ERCC6,
ALG9, ENPP3, DDAH2, SH3BGRL, POM121C, C17orf58, NDUFB7, KICS2, TMEM120B, KARS1, BAD, INTS12, EIF3K, DGLUCY, PCGF6, SBDS, ZKSCAN4, KMT5C, CYP2U1, FBXO46, SNORD82, DYNC2I1, CARF, TRIM56, RND1,
NRSN2, TCOF1, PEX10, ZBTB37, COQ10A, CEP76, TRAPPC13, ZNF778, SCAND1, PTGES2, PRORSD1P, AKR1B10, ADGRD1, MRI1, THPO, SAP30, ZNF81, MED25, LOC100131089, MIR3618, ABCG2, ADM, LOC253039, SMIM26, LIN37,
LRRC14, SNORD139, FANCD2, SDR39U1, CABLES2, B3GALT2, MNX1, DYNC2I2, NUPR1, RFC3, METTL26, LOC283335, XPO5, IFI35, ZDHHC3, UNC5CL, HIRIP3, CBY1, UFC1, OSTM1, AGBL2, RIGI, ZNF430, DRG2, ZSWIM3,
CALR3, SEMA3G, WDR12, RCBTB2, NEK8, AAMP, HEATR6, RRN3P3, EPM2A, CEP78, CTU2, RUNDC1, PDGFB, SAXO6, RRP8, SNORA3A, ZNF559-ZNF177, PODNL1, LOXL4, MINDY1, MTRES1, MIR4658, ZNF542P, ZNF813, SEMA6B,
TMEM45A, PAXX, EXOC3L4, BAP1, TUBB3, LRP10, SNORA27, CCDC32, PIGB, BAG5, ZNF862, TOR1AIP1, MIR4762, BANF1, TRMT10B, PIGM, FKBP5, TIMELESS, LOC100506385, STAT6, SOX18, IFT56, CCDC87, YRDC, CTU1,
CCDC25, BTN3A1, MAN2B2, PFDN2, MRNIP, LOC100130890, ACOT8, NUBP1, HIGD2B, ZNF33B, WDR77, CCDC183, RPS6KA4, SPMIP5, CHTF18, HDAC11, NECAP2, ZNF252P-AS1, CROT, HMGB1, MRPS10, MIR1282, WDR70, WIPF2, OVCA2,
BBOF1, NUDT19, CEP55, POP5, ABCC6, ZNF300, GOLPH3L, ZNF493, MRPL15, MOAP1, CSTPP1, ZFYVE19, HSPA8, METTL18, POLE3, DUT, ZNF41, C3orf18, KCTD13, GCKR, ERCC4, CUEDC2, SNORD58A, PITRM1, UBXN1,
GPHA2, HSD17B7, ZNF276, BCL2L12, SUMF2, GSTCD, ESS2, SMIM8, BATF2, RPUSD1, TSPAN31, EME2, CEP89, WSB2, BECN1, ZSCAN29, NEK10, USP49, PRXL2B, FBXO43, CLPTM1L, BICRA, MPPE1, KLHL26, TIMM23,
COA8, SSC4D, LOC100289561, SPRYD3, DNAJB9, EIF3D, COMMD4, ENTR1, TACO1, ZNF600, RFNG, TAF6L, LOC100507173, LOC100506469, GCFC2, CYBC1, WDR24, NNAT, SNORA57, PCBP1-AS1, ZSCAN31, CAP2, TICAM1, RPS21, PHF13,
COPS7B, IFT172, H2BC7, MRPS34, TAS2R4, HEBP2, IFT81, DNAJB11, ZNF547, PPP6R2, ITPRIPL2, FDX2, CTSA, APOBEC3C, SLC25A32, DHPS, RIDA, IGFBP1, ACSM1, USP30, RORC, SARS2, ZNF846, NT5DC2, RHOB,
SNHG8, GOLGA1, TRIM11, AIMP2, H2AJ, ARHGEF40, DPY19L3, IFNLR1, SPATA12, FOXQ1, BPNT1, MOGAT3, YIPF2, SLC35F2, USF1, SNORA30, TERF2IP, MIR3191, MIR941-4, NUDT2, POLDIP2, TTC14, SECISBP2, C1orf122, STK3,
RFT1, RAB24, ISY1, RBM48, CALML4, MSH3, GSTM4, ANKS3, ZMAT5, CBX5, TFPT, SUMF1, ZBTB24, PHF20, GUSB, DPCD, RAB13, INTS3, SERAC1, ZNF440, EIF2B1, WDR91, PRDX6, BCL3, MIR4646,
DDX59, EID2B, FLJ30679, CLSTN3, MIR4642, ZNF594, HINFP, TMEM167B, TRMT112, TMEM109, TEPSIN, POLR2L, STAT2, MIR941-2, AKIP1, SYDE1, PVALEF, LOC644656, RCC1L, TCEAL9, NARF, ACYP2, TBCCD1, MIR663B, TEDC2,
ERI2, STX8, RPS27L, DHFR, USP20, EIF1AD, MIR4513, CHRAC1, ZNF512B, GBA1LP, DCLRE1B, INO80E, TWF2, NSMAF, DCPS, MYCBP, C9orf40, CTTN, SPOUT1, HMOX2, MRM3, ACTB, CHKB, MIR4308, LZTFL1,
SPAG7, TK2, COPZ1, SIRT6, RNF113A, ZNF781, DMAP1, BCKDK, MIR4676, ASTE1, MOB3A, LMAN2L, ZNF432, NAT14, CRIP2, LOC645166, ASCC2, FIRRM, ERCC1, LOC339803, SLC36A1, SLC38A6, MRPL35, FAM151B, VPS45,
OAS3, SWI5, LOC100128398, ZNF808, MRPL4, ZNF76, METTL1, RXYLT1, GPX2, RBAK-RBAKDN, DHCR7, LOC100379224, SNORD4A, DTD1, LRWD1, TYK2, MCM10, ISM2, XRCC1, ITPRIPL1, R3HDM4, FIS1, SNORD54, MIR643, STX4,
TIRAP, PMVK, FADS1, GCAT, ARSA, DECR2, ZNF77, TMC7, ALG3, KCTD11, PJVK, CENPS-CORT, SNORD61, SUDS3, CCDC121, ZNF519, ETHE1, EEF1AKMT2, MIR320C1, FAM86HP, EIF4ENIF1, C20orf144, SNX29, ARMC5, MT1X,
CTNS, PAQR3, IAH1, ZNF696, NQO2, MTHFSD, NAXE, ZXDB, ING5, ATP5ME, SELENOW, CYB561D2, ZNF181, H1-4, SCAMP4, HAMP, CCDC38, IL17RE, PLEKHA7, NEMP1, KISS1R, SAP30L, RPA2, CEBPA, SNF8,
MTIF2, IRAK2, DHTKD1, GPS1, MIGA1, SEMA4G, TAOK3, CHPF, KIF24, MIR4637, PRICKLE4, RFC2, SGSH, TANGO6, MIR4309, ATG2B, LOC375190, SNORA56, RNF41, BCKDHA, EPG5, USP5, TRMT61A, FBXL15, BLZF1,
GLI4, PCED1A, SNORD88C, SUMO1P3, ZNF611, RNF123, SFXN4, SHPK, RBIS, RAD51, TEKT4P2, TUBB1, PFKFB1, ZNF554, ZNF106, LOC645513, LOC541471, GATC, PRMT7, BOLA3, IRF3, MNT, TMEM168, ATP6AP1, POLD3,
RASL10B, FPGT, H2BC13, CLTB, TRAPPC6A, METAP1D, COX14, ZNF784, THUMPD3, GNRHR2, EHBP1L1, NME7, F7, ARFIP2, ZNF345, NDUFV3, MIEN1, TTC27, ZKSCAN2, ALDH7A1, IER5L, ICOSLG, KIF2C, ACBD5, DRC9,
ALKBH2, GSTK1, TMEM139, LPIN3, POP4, ZNF579, CCDC120, ZNF572, GDPD1, PLEKHM1P1, TIMMDC1, ARAF, LOC150776, NGLY1, MRPL28, GEMIN6, LOC100272228, LRRC8E, PRPF31, WDR93, PIGQ, EMBP1, IPMK, OSGEPL1, SP140L,
SRP54, ALDH3A2, SLC30A9, SNAPC4, COQ5, BBS5, MTX3, ZNRF2P1, KIAA1143, RIN1, UBTF, TMEM134, LOC100506713, ZNF449, ILK, FBXL19, LOC641298, IFT52, TMEM253, MCTS2, NSMCE1, GOLGA2, NDUFA7, ZNG1B, FKTN,
TAFAZZIN, NDC80, IKBKB, TTLL5, MRPL21, FAAP100, NBPF15, BOLA3-DT, BBS9, ALDH5A1, DPY30, CEP41, PHLPP2, NDUFS7, MROCKI, ALDOB, FAM50A, UFD1, PSMC5, ARL2BP, HPS3, PLK4, ZNF546, HEXIM2, HYKK,
RIC8A, MEX3D, POGLUT1, RMND5B, CSTF2, AS3MT, REX1BD, TTPAL, ABHD3, APBA3, SNORA61, SLC25A23, PTPDC1, PTGR2, BTBD2, ALDH9A1, POLH, ADAMTS13, NUDT18, GFM2, IQGAP1, DPH2, CCS, MRPS17, HEMK1,
FOXM1, DLAT, MXRA8, NOL3, NPRL3, MMAA, TRIAP1, SLC25A16, EHHADH, NEURL2, SAP18, CINP, WDR19, SDF2L1, UBQLN4, NOL8, TERT, YJU2, RBM8A, TAF10, SNORD65, GJB1, DRAP1, OPHN1, RAD54L,
CCDC22, ERMARD, LOC100131733, SNORD18C, RGS19, GLTPD2, EIF3I, MEAK7, CENPS, GPD1, PHF19, RBMY3AP, POLL, RAMAC, RPAP1, TNFSF10, TMEM101, SULT1A2, MIR4715, ZNF845, NDUFAF8, DYNLT2B, C19orf47, COPS3, SRPRA,
IFIT1, MIR663A, POLA2, GRIPAP1, GON7, BET1L, RCE1, CLN3, NHSL1-AS1, LOC100507410, THAP5, CPN1, ZMAT2, TOPBP1, AMN1, PITHD1, ZNF765, TIMM29, CYC1, MPND, OFD1, FOXD2, TRMT1L, ZSCAN32, MIR3190,
H3C10, LOC339290, VPS9D1, DUSP19, RNF138P1, MOGS, RBAK, TIMM8B, SRY, SEPTIN7P2, FBXL18, ERAP2, ZNF496, MAU2, HGSNAT, RHNO1, IFIT5, PER1, PRPF6, MIR3136, H1-10-AS1, SLC60A2, ZNF321P, ZNF114, MYBL2,
LOC100507250, IL11RA, RWDD4, BHMT2, ECH1, INTU, SEMA3B, ADAT3, PEX1, SENP7, ZNF266, PLD3, ZNF660, TMEM138, DCTN6, JMJD7, QPRT, NOVA1, TRPT1, MYH7, SNRPD2, MCOLN1, LINC02908, ENO3, DNAJC28,
PDE4DIP, HSPA1L, SENP8, RBBP9, SERPINC1, POLR3G, FST, TECPR2, NSA2, MTMR14, ZBED8, SLC16A13, MIR762, SNORD74, MIR4519, SNORA70E, MIB2, MED21, ZNF691, LRRC41, CYP2W1, UEVLD, PPIE, CDCA5, DRC8,
RPS5, KIF20A, LOC100505815, SERTAD1, GDE1, H1-10, SLC18B1, C9orf43, HNF1A-AS1, AMZ2, LOC652276, CCDC134, HMGN5, TRAPPC2, ZNF703, RPL23AP53, PRPF38A, GAS5, IER3, DIO1, LGALS8-AS1, LOC219347, LOC646851, ATP2B2, RRAGC,
ORC2, ETFB, ZNF71, TMEM198, ZC3H10, FBXL8, SLC10A7, ARSL, C10orf95, C2orf15, MIS18A, MIR301B, AP4B1, TSPAN4, TCEAL4, MIR145, MIR1280, MRTO4, CNTROB, AMDHD1, FTSJ3, PCBP1, PDCD11, PYROXD2, ALKBH6,
WRAP53, RPS28, COPS6, INPP5B, TRAPPC11, ERCC6L, HOXA4, PIH1D1, MIR1908, SH3BGR, H2AC15, LOC441242, INHBC, B9D2, KIF15, DTYMK, ATG9A, LOC642236, FHIP2B, SETD1A, TMEM278, ABHD8, ZNF503, H2BC5, FOXRED2,
GDAP2, TRAPPC3, CUL9, ZNF626, CCDC83, C10orf62, HCG25, MRPL24, TIMM10B, REEP4, SNORA10, ZNF283, RNF122, RNF207, TOB2P1, MAGI2-AS3, SNORD100, KRT10-AS1, TBX6, LINC00115, ZC3H12D, NUCB2, LOC282997, ERAL1, RBP5,
LEAP2, SNX15, DMAC2L, SOWAHD, TMEM214, XPC, OXSM, SLC9A8, COMMD7, SYF2, SLC66A1, PDK3, QARS, JKAMP, KDM4D, RPL4, EEF1AKMT3, TUBG2, EML6, TNFAIP1, INTS15, PGLS, BTF3L4, ZNF584, MACROD1,
FANCE, ZNF623, CLHC1, NUP107, UQCR10, HSD11B2, RNASEK-C17orf49, ZNF561, ZNF174, TSSC4, PRKACB, ZC3H6, PIGA, ZFP69, ARMCX6, TRAPPC2B, KLHL27, BPHL, SYNE4, CLCN4, PIF1, ZNF605, DTX3L, PABPC1L, BORCS8-MEF2B,
RPL10, SLC35D4, GDF15, PARP16, OSGIN2, JMJD7-PLA2G4B, SDCBP2, MKNK1, ID1, MYDGF, PRR19, MRPS7, UNC50, TTC23, C15orf40, C8orf33, DPH3, LYSET, SLC25A21, ZNF222, ARGFXP2, POLE, TYMS, POM121, RPAP2,
SRM, ZNF224, IFIH1, CUEDC1, CDHR2, CHFR, MTOR, HAUS2, CWC15, LOC100506963, PABIR2, ZNF334, FNDC4, LARP7, OLMALINC, COX6B1, MT1E, SNORD2, LOC728743, YJU2B, DOLPP1, POLR2H, COX15, GTF2H5, MIR1306,
LYZ, ERBB2, SNORD19, ZPR1, MSTO2P, MIER3, STEEP1, GON4L, NDUFAF1, RABL6, CYTOR, SPA17, GNG7, B4GALT2, AAAS, TBCC, FAM3A, GAMT, SLC7A6OS, C1orf52, GSS, PEMT, SNORA80B, MRPL48, PM20D2,
PCSK7, KDM8, ZC3HC1, CSKMT, ENTPD5, HYPK, FBF1, CCDC170, NOP16, ZNF252P, ODAD4, OAZ3, MIF4GD, POMT1, MRPL9, ACAD10, INPP5K, MIGA2, SNORD91B, SIGMAR1, EEF2KMT, APOE, PVR, GRWD1, DMGDH,
MIR3692, TUBGCP4, RAB5B, ZNF619, PIDD1, NME2, ZNF10, NYNRIN, VPS33A, FLJ33065, CNPPD1, ATF6B, CD59, FAIM, LOC100506548, ZFP90, STAG3L4, MRPS21, LBX2, GAA, DEPDC5, MIR941-3, PSMG3, SNUPN, TSGA10,
SUGP1, TRMT2B, PIR-FIGF, RRP7BP, NDUFB5, RAB42, GGT1, GNPDA1, RNF216P1, NIPSNAP2, SOCS4, IL17RC, CCDC97, ZNF768, ZNF701, DNAL4, ARMC7, LOC100505648, VAMP5, LOC283922, PPIL6, RPL15, ZNF707, NISCH, SRP14,
SNAPC2, SF3B6, ZNF583, FRMD8, SNX8, COL9A3, GGT7, GDI1, ARFGAP2, FAM184A, MRPS12, MUTYH, QTRT1, DSN1, CUTC, ENDOV, BBS1, ANKRD31, IFT88, SERPINA1, FKBP10, AGO1, TIMM9, REEP6, RRP36,
FAN1, RAD51AP1, MGC2752, BBS2, ZNF530, ZFP82, ESF1, IL22RA1, LY6S-AS1, CRELD2, FBXL6, TRNAU1AP, FGGY, CCN1, EPCAM, THAP7-AS1, RNF40, IGSF23, CRYM, MSTO1, YPEL3, BBS4, PARP10, PNKD, APEH,
MORN2, NAGLU, TFR2, TSC2, SNORD50B, FCSK, RARRES2, L2HGDH, IQCC, ZNF566, SYCE3, UNC45A, BCDIN3D, MIR4774, CFAP410, SELENBP1, NUDT22, ZNF333, LOC92249, KIF3B, LOC642361, LOC286190, UBXN8, PKN3, RETREG2,
LOC389791, SNORD91A, CNPY4, TMEM128, CIT, LRRC42, SCARA3, L3MBTL2, ZNF408, MED31, MYLK-AS1, ACOT7, CHAF1B, ZGRF1, ANKZF1, DNAJC1, SNHG7, SLC2A10, ZNF596, BCAS2, TMEM242, TTF1, KIF14, GCNT3, GPX7,
DHODH, SNORD46, UBR7, ZNF426, UBE2D4, NIT2, ARAP1, SLC39A11, BBLN, CBR1, MIR644A, PAAF1, PTPN18, PMS2, DXO, DUSP1, FIG4, WDHD1, MIR185, PRUNE1, CASC3, BAK1, TMEM161A, EMC1, ECHS1,
GPN3, ADHFE1, ELOVL1, DNAJC27, BBS12, CAD, URGCP, PROSER3, C1GALT1C1, SDHAP3, UQCRH, WHAMMP3, SDHAF4, RPS6KB2, LOC728752, MAP4, RNF103-CHMP3, FIBP, PEX11B, BUD23, G6PC1, LSM10, RAD9A, LOC100288069, MIR4530,
NR2C2AP, CHMP2A, PML, C1orf56, SIN3A, FANCF, ZNF527, TMEM44, ZNF569, NSUN5, KIAA0753, SEZ6L2, HELZ2, HNRNPA1L2, PCBD2, ID2, SLC38A9, LYRM7, ALG12, SNORD45B, PTPN6, FPGT-TNNI3K, RPS23, ANGPTL8, MED29,
ENDOG, SNORA69, TOMM22, RXFP4, COA4, SNORD42A, VPS11, WDR13, PMM1, CDCA8, USP45, ZFP64, MNX1-AS1, ANKRD26, LZTR1, RSPH3, CPN2, NIT1, POLR3K, SPATA24, TOR3A, KIAA0586, DPAGT1, AGBL5, PRKRA,
MLLT6, KCTD2, LSM3, GCDH, SETMAR, DYNLT2, DNAAF8, MBLAC2, ZNF225, SLC52A2, FBXL9P, ZNF407, IL17D, TMEM67, ISY1-RAB43, SNORD105B, MUS81, AARSD1, ZC3H14, PHPT1, CYB561A3, NMNAT1, COMMD8, SNORA44, PQBP1,
SNORD102, RUSF1, FLJ33534, UVRAG, SLC39A4, SCARNA6, MAP3K13, LOC284801, GABPA, TRAPPC5, ZNF503-AS2, TMEM91, GMEB1, MIR130B, FAM220A, BST2, HNRNPL, PHLDA1, TAS2R46, NRP1, MYO7A, TMEM267, DNAL1, LOC151534, ZNF17,
NEU1, LYSMD1, TSFM, TMEM150A, LOC284385, KRT18, ZNF420, PRR7, LOC100506866, PASK, ASPSCR1, ZNF428, DBF4B, FUBP1, MT2A, ASMT, WASHC3, CLTCL1, ZNF599, PHYHD1, EIF1B, RECQL4, ZFP41, PRXL2C, LMTK1,
C11orf52, HAUS1, ZNF790, PRPF3, DDX51, KLHDC8B, DEMA1, LOC100505666, GRTP1, THOC3, TRAIP, ZNF883, IRX3, STK11IP, ASB8, LRRIQ3, OGFOD3, LOC339874, ACACA, KCTD5, DUS2, MIR26A2, GLMN, SLC44A3, PSENEN,
APOL6, ARB2A, SNORD35B, PRR14, WDR3, LOC100507462, SNORA64, MAGI2, SMYD4, NOP53, SEMA4B, BCKDHB, SPIN2B, TRMT5, SLC39A3, PTCD3, SENP2, MVB12A, SWT1, GTPBP2, EXOSC5, C11orf68, MMAB, TMEM234, ZNF226,
C11ORF48, SDHC, H3C4, PEX16, NFKB2, LOC440288, MIR3654, DNASE1L1, ZWILCH, CLPB, SLC12A9, DBT, NES, CBY3, FGB, PXMP2, IPO4, LACC1, DEPP1, GID4, NAALAD2, TOE1, FBXO2, ARID3B, MIR3944,
ANKMY1, ARMC1, MCRS1, DDX28, CCL15, NDUFS8, TMEM42, KAT5, MIR548K, HSPBP1, FAM222B, ATG4D, ANXA2R, ZMPSTE24, MED24, LIPT1, RPAP3, SNORD58B, ENOX2, ZFP14, TIMM17B, SNORA2B, H1-2, NPRL2, ZNF425,
SNORD52, FKBP9, TRIM37, PRELID1, LCMT2, NDUFA13, SNORD105, PRR12, UBL7, BRD8, ATAD3A, IMP4, USE1, POLR1C, LRIG2, MRPS23, PSMG3-AS1, TCTN1, GTF2H1, COMMD1, PACS1, MAPK7, EXOSC7, ZNF274, PCNX1,
MCAT, KBTBD7, RPUSD3, PICK1, SLC8B1, LRR1, SIRT5, SMCR5, ZNF227, ZNF510, CENPH, PSMC4, ERG28, LANCL1, NLRX1, ALKBH3, ZNF837, ID4, YIF1B, RCOR2, BDH1, LINC00526, MRPL54, SS18L2, LOC400548,
GLMP, MIR4516, RNF166, C1orf116, SNORA48, LRG1, CCL16, LIMA1, RFX5, LOC340037, BCAP31, GLOD4, TAF12, PAQR7, NEIL1, UROD, EGOT, TP53TG1, ATXN7L3, SNRNP25, LINC00685, PLOD1, FOXRED1, GAPDH, HMGN2,
RRP7A, TECPR1, PIGX, IRGQ, COX8A, AMELY, NOC4L, CENPP, ASCC1, DYNC2LI1, TUBB2A, PCYOX1L, RPL36AL, MBLAC1, ZNF394, TCEAL8, BORCS8, POLR3D, TMED1, CHCHD5, GINS3, MYO19, CHKB-CPT1B, TUFM, ADRA2C,
SNORA11B, GJC2, HEXD, TTTY19, NDUFV1, ATG16L2, CCDC124, SNORD50A, TMT1B, MYL6B, NTAQ1, HCAR1, MIR564, PPP2R2D, METTL4, ROCK1P1, POLR2J3, DENND6B, SHFL, SLC25A46, LOC100505761, DEDD2, TMA7, ATP9A, GHDC,
LOC440700, ECE2, CGREF1, UGGT2, COMMD9, ECT2, MASP2, TMEM208, ZNF613, AK9, ZNF844, LOC388588, ZNF775, ANTKMT, ZNF552, C1RL-AS1, TSPAN9, TUT1, CD7, ZNF235, NDUFA1, TRAPPC1, ZNF585A, RBBP8, TNFRSF14,
SNORD15B, ZNF30, AIFM1, TEFM, TMEM143, HMG20B, THAP7, RNPEPL1, ECHDC2, FBXO48, POLR2J4, NAA40, PSMD5, HGFAC, ZNF606, AP5S1, MIR135B, TRAF3IP2, TAPBPL, SRCAP, POLR1A, MIR148A, MIR4741, UQCC3, CASTOR3P,
MRPS18C, GDAP1, TSC22D4, FAU, NDUFA3, MOSPD1, TONSL, SNORA6, GUSBP11, LZIC, POP1, DELE1, RPL7, RPP25L, CLP1, FAAP20, ZNF850, ZNF524, KDM2B, SIL1, UNC13D, SDHAP1, MLKL, IFTAP, PSMD4,
CIB1, DNAJC17, MIR4664, FAM174A, GPR137, MLLT10P1, RAD54L2, FBXW8, CA9, LGMN, MRPL11, ZNF436-AS1, HPS5, AGXT, EBP, ZNF839, ASAH2B, PMPCA, LOC81691, SCNM1, SYS1-DBNDD2, FGFBP3, HAUS5, DUSP7, PLCB3,
LARP1, SNORD116-1, TMEM216, LOC400752, UBL5, ELF3, SNORA16A, USP9Y, MRPL45, DPP3, WDCP, SLC26A11, ZBED8L, SNAPIN, RBBP4, LOC729156, LOC100306951, LRFN3, COA5, ARV1, SLC67A1-AS, ZNF487, CEP162, LOC100294362, B3GNT1,
TMEM14EP, R3HCC1, LOC100506023, KCTD18, ZNF576, ZNF550, IGHMBP2, LDLRAD4, USB1, ATP5MK, LOC100630923, DHDDS, CCDC15, UBE2T, N4BP2L2-IT2, MAP3K11, KRABD4, SLC25A29, TTC9C, PMS2P4, TIPIN, VMA12, DAZAP2, ZNF83, ZBTB18,
PARP9, ZNF436, PLEKHG2, MRPL49, RNASEK, GTF2H3, IFT20, SLC68A1, PGC, PLEKHM3, ZNF234, AP5B1, IFITM3, IRF2BPL, BIVM-ERCC5, MRPL53, ZNF653, GPR137C, ADAT1, SNORD110, LOC100133445, DAPK3, ALG8, LLPH, TCTN2,
SLC25A53, UTP25, PNPLA3, ZCCHC9, BCS1L, BAIAP2L2, ARMC2, PEX11A, SLC22A7, COLCA1, RBM38, ZDHHC12, HACD2, MSANTD3-TMEFF1, YIPF3, PSMC3IP, RPA1, PTMS, SBDSP1, LOC100287042, ZDHHC4, MIR3189, GINS4, MTRF1, MORC2,
TAF6, LOC391322, RBM45, MVK, RNF214, LOC96610, TCEANC, GZF1, NUDT13, ANKRD30BL, CKB, SNORD11, DHRS4, DIP2A, MRPL45P2, SLC25A5-AS1, SPG21, THAP1, ATG10, SNORA71E, APOC1, GTF3C6, PROC, PAF1, PPOX,
DHX57, LRRC57, ENPP7, ABRAXAS1, CCDC28A, TROAP, SAT1, PEX12, MIR22, USP40, SDHD, ZSCAN22, ZNF777, NCAPH, H2AC7, LOC100134868, RAB27A, ATP5PB, P3H3, PLA2G6, HAGH, S100A1, DNAJC30, SAP30L-AS1, RFXANK,
MIR320A, NIPAL1, ORC1, MAPK3, BDH2, NAGA, BTN3A2, CIDECP1, C17orf75, FTSJ1, KCTD14, L3HYPDH, SNX16, IFT25, BRCA2, H4C5, ZNF319, MIR4761, RRN3, RAD1, SWSAP1, MIR3687, HDHD3, FAHD1, TAF13,
GDPGP1, H4C11, ZNF142, NRM, VPS16, MIR4754, MECR, ALKBH4, ARHGAP1, ZNF175, ZFAND2B, NEMP2, HSD3B7, KLHL12, SMTN, TSPEAR-AS1, MAPDA, UFL1, CAPN1, MAN2A2, TFIP11, RANGRF, ACTR6, CENATAC, BRAP,
ZNF786, SLC25A15, MGAT2, PROZ, CCL14-CCL15, ZSCAN20, ARL6IP5, ISCA2, ZNF25, SNORA24, POFUT3, C9orf78, NDUFA12, DPH1, B4GALNT4, FAS, RAD51D, DNAJC27-AS1, TSKU, MOCS1, PHF7, LINC00339, HMGB2, NCOA7, ATP6V1F

Gene list: H3K79me2 HepG2 hg19
